Organism: Homo sapiens
Source: GenCC gene-disease validity submissions

Genes (1):
- LIPN (lipase family member N): limited (unknown, Labcorp Genetics (formerly Invitae)) PMID:21439540; strong (autosomal recessive, G2P) PMID:21439540; limited (autosomal recessive, PanelApp Australia) PMID:21439540

Disease: autosomal recessive congenital ichthyosis 8
Identifier: MONDO:0013495
